# Polyarthritis, Juvenile, Rheumatoid Factor Negative

Organism: Homo sapiens
Source: DisGeNET, all sources
Class: Disease or Syndrome

Score 0.3 or more (131):
ACP3 ADCY7 ALOX12 AQP9 AREG RERE BTG1 C8B CALD1 CD8B CD14 CLU CREM CTLA4 DAPK1 GADD45A DDIT3 HBEGF DUSP1 DUSP2 DUSP4 EGF EGR1 ELF2 CTTN
ETV6 FCGR1A FOS FOSB FOSL2 GMPR GNG11 GP1BB CXCL1 H2AC8 NRG1 HSPA6 IGF1R IL1RN CXCR2 ITGA2B ITGB5 JUN KCNJ15 KRAS LPP SMAD3 MAP2 MSN NR4A2
OLR1 OSM PER1 PGM5 PLAUR PLOD2 MAPK1 PROS1 SLC2A3 SLC11A1 STAT3 STIM1 TCF7L2 TFDP1 TFPI THBS1 TNFAIP6 TUBB2A UBE2E1 RNF103 CXCR4 NR4A3 DYSF H2BC8 MAD1L1
TNFRSF10C CD83 KLF4 B4GALT5 PCYT1B UBE3C MTSS1 FCHSD2 RHOBTB1 PLK2 WASF3 FAXDC2 BTG3 PACSIN2 R3HDM2 TNIK BLTP3B AVL9 TTLL5 STAB1 KAT6B MAFF TNFAIP8 SIPA1L1 FOXP1
ASAP1 MEX3C MS4A4A WWOX RBM47 FAM20A ETNK1 ZFAND3 HERPUD2 NDEL1 SH3BGRL2 AKAP19 MAML2 ACRBP AOPEP MIR22HG SLC22A16 ANKRD9 BEND2 CMTM2 SIK1 RASGEF1B CAMSAP1 ZFC3H1 APOBEC3A
C9orf72 JMJD1C NEAT1 TREML1 LILRA5 MYZAP

UMLS: C4552091
